GO term: de-etiolation
Species: Arabidopsis thaliana
Database: Gene Ontology annotations
Description: The greening response of plants grown in the dark (etiolated) as a result of chloroplast biogenesis and the accumulation of chlorophyll.
Identifier: GO:0009704
Parent terms: is a response to light stimulus; part of photomorphogenesis
Aspect: biological process
Evidence codes: IEA electronic annotation; IEP expression pattern; IMP mutant phenotype

Genes annotated directly (18):
- PIF3 (phytochrome interacting factor 3): acts upstream of or within, IMP PMID:18252845
- ERD9 (Glutathione S-transferase family protein): acts upstream of or within, IMP PMID:20935176
- LAF3 (Amidohydrolase family): involved in, IEP PMID:14645728
- AT5G03500 (Mediator complex, subunit Med7): acts upstream of or within, IMP PMID:30058106
- PIF4 (phytochrome interacting factor 4): acts upstream of or within, IMP PMID:18252845
- CaS (calcium sensing receptor): involved in, IMP PMID:21919914; IEA
- UNE10 (basic helix-loop-helix (bHLH) DNA-binding superfamily protein): acts upstream of or within, IMP PMID:31732705
- AT3G59780 (Rhodanese/Cell cycle control phosphatase superfamily protein): involved in, IEA
- PIF7 (phytochrome-interacting factor7): acts upstream of or within, IMP PMID:18252845
- KAI2 (alpha/beta-Hydrolases superfamily protein): acts upstream of or within, IMP PMID:20864454
- ATAB2 (RNA binding protein): acts upstream of or within, IEP PMID:17139246
- CDF1: involved in, IMP PMID:24151298
- AT5G03220 (Mediator complex, subunit Med7): acts upstream of or within, IMP PMID:30058106
- CR88 (Chaperone protein htpG family protein): acts upstream of or within, IMP PMID:9014362
- AT4G32250 (Protein kinase superfamily protein): acts upstream of or within, IMP PMID:28283569
- IAA6 (indole-3-acetic acid 6): acts upstream of or within, IMP PMID:8624510
- AT5G61670 (orange protein): acts upstream of or within negative effect, IMP PMID:31604812
- ROC1 (rotamase CYP 1): acts upstream of or within, IMP PMID:22463079
